# TMEM199-CDG ORPHA:466703

Organism: Homo sapiens
Source: Enrichr library Orphanet Augmented 2021
Set type: genes associated with a disease
Resource: http://www.orphadata.org/

Genes (101):
- PIGBOS1 (PIGB opposite strand 1)
- TMEM186 (transmembrane protein 186)
- C12orf43 (chromosome 12 open reading frame 43)
- SHLD1 (shieldin complex subunit 1)
- POLR1H (RNA polymerase I subunit H)
- NGDN (neuroguidin)
- TBCC (tubulin folding cofactor C)
- SDF2 (stromal cell derived factor 2)
- ZMAT5 (zinc finger matrin-type 5)
- ZNF830 (zinc finger protein 830)
- FDXACB1 (ferredoxin-fold anticodon binding domain containing 1)
- KTI12 (KTI12 chromatin associated homolog)
- PIGH (phosphatidylinositol glycan anchor biosynthesis class H)
- ARPC5 (actin related protein 2/3 complex subunit 5)
- FSAF1 (40S small subunit processome assembly factor 1)
- ISCA2 (iron-sulfur cluster assembly 2)
- LAMTOR5 (late endosomal/lysosomal adaptor, MAPK and MTOR activator 5)
- TRAPPC4 (trafficking protein particle complex subunit 4)
- BLOC1S4 (biogenesis of lysosomal organelles complex 1 subunit 4)
- ISY1 (ISY1 spliceosome associated protein)
- B9D2 (B9 domain containing 2)
- DDX28 (DEAD-box helicase 28)
- MLX (MAX dimerization protein MLX)
- SWSAP1 (SWIM-type zinc finger 7 associated protein 1)
- CYB561D2 (cytochrome b561 family member D2)
- SNF8 (SNF8 subunit of ESCRT-II)
- EXOSC1 (exosome component 1)
- SS18L2 (SS18 like 2)
- IGFLR1 (IGF like family receptor 1)
- COMMD5 (COMM domain containing 5)
- TMEM11 (transmembrane protein 11)
- MRM2 (mitochondrial rRNA methyltransferase 2)
- GTF2A2 (general transcription factor IIA subunit 2)
- C1orf50 (chromosome 1 open reading frame 50)
- SRP19 (signal recognition particle 19)
- MAD2L1BP (MAD2L1 binding protein)
- TIMM22 (translocase of inner mitochondrial membrane 22)
- SNX11 (sorting nexin 11)
- MED11 (mediator complex subunit 11)
- POP5 (POP5 ribonuclease P/MRP subunit)
- SAP30BP (SAP30 binding protein)
- EIF1AD (eukaryotic translation initiation factor 1A domain containing)
- EMG1 (EMG1 N1-specific pseudouridine methyltransferase)
- MRPS12 (mitochondrial ribosomal protein S12)
- COMMD9 (COMM domain containing 9)
- DERL2 (derlin 2)
- JAGN1 (jagunal vesicle mediated transporter 1)
- TEFM (transcription elongation factor, mitochondrial)
- SCNM1 (sodium channel modifier 1)
- MRPL52 (mitochondrial ribosomal protein L52)
- POP4 (POP4 ribonuclease P/MRP subunit)
- CINP (cyclin dependent kinase 2 interacting protein)
- TMEM138 (transmembrane protein 138)
- SNRNP35 (small nuclear ribonucleoprotein U11/U12 subunit 35)
- RAE1 (ribonucleic acid export 1)
- RABIF (RAB interacting factor)
- POLR3K (RNA polymerase III subunit K)
- CLP1 (cleavage factor polyribonucleotide kinase subunit 1)
- ZNF576 (zinc finger protein 576)
- MRPS11 (mitochondrial ribosomal protein S11)
- PPCDC (phosphopantothenoylcysteine decarboxylase)
- SYS1 (SYS1 golgi trafficking protein)
- NAIF1 (nuclear apoptosis inducing factor 1)
- BLOC1S2 (biogenesis of lysosomal organelles complex 1 subunit 2)
- CIDECP1 (CIDEC pseudogene 1)
- BCDIN3D (BCDIN3 domain containing RNA methyltransferase)
- RPP38 (ribonuclease P/MRP subunit p38)
- METTL23 (methyltransferase 23, arginine)
- COX19 (cytochrome c oxidase assembly factor COX19)
- SUPT4H1 (SPT4 homolog, DSIF elongation factor subunit)
- ATP6V0B (ATPase H+ transporting V0 subunit b)
- ORMDL2 (ORMDL sphingolipid biosynthesis regulator 2)
- ALKBH1 (alkB homolog 1, histone H2A dioxygenase)
- VMA12 (vacuolar ATPase assembly factor VMA12)
- MRPL20 (mitochondrial ribosomal protein L20)
- ABT1 (activator of basal transcription 1)
- TRAPPC3 (trafficking protein particle complex subunit 3)
- LLPH (LLP homolog, long-term synaptic facilitation factor)
- SLC35B1 (solute carrier family 35 member B1)
- PSMB3 (proteasome 20S subunit beta 3)
- C8orf76 (chromosome 8 open reading frame 76)
- HARBI1 (harbinger transposase derived 1)
- MED31 (mediator complex subunit 31)
- ZC3H10 (zinc finger CCCH-type containing 10)
- MRPS18C (mitochondrial ribosomal protein S18C)
- VPS33A (VPS33A core subunit of CORVET and HOPS complexes)
- GRPEL1 (GrpE like 1, mitochondrial)
- TRAPPC2B (trafficking protein particle complex subunit 2B)
- SMIM12 (small integral membrane protein 12)
- ZNHIT3 (zinc finger HIT-type containing 3)
- SDHAF2 (succinate dehydrogenase complex assembly factor 2)
- GEMIN7 (gem nuclear organelle associated protein 7)
- NOL12 (nucleolar protein 12)
- RAMAC (RNA guanine-7 methyltransferase activating subunit)
- PSMD9 (proteasome 26S subunit, non-ATPase 9)
- TMEM208 (transmembrane protein 208)
- MOCS3 (molybdenum cofactor synthesis 3)
- TRMO (tRNA methyltransferase O)
- MRPL44 (mitochondrial ribosomal protein L44)
- NME6 (NME/NM23 nucleoside diphosphate kinase 6)
- SLC25A19 (solute carrier family 25 member 19)
